# GATA14 binding targets

Organism: Arabidopsis thaliana
Source: Plant Cistrome DAP-seq (O'Malley et al. 2016)
Assay: DAP-seq on native, methylated leaf genomic DNA
Peaks: 576
Target rule: peak summit from 1,000 bp upstream to 200 bp downstream of the gene start

Genes with a peak near their start (157):
ACBP6, AGL104, AIL5, ARP5, AT1G01260, AT1G02270, AT1G02740, AT1G02750, AT1G04420, AT1G13460, AT1G20210, AT1G23070, AT1G24200, AT1G31840, AT1G32220, AT1G33350, AT1G47570, AT1G50000, AT1G51400, AT1G51720, AT1G53660, AT1G60070, AT1G63230, AT1G72852, AT1G72855,
AT1G77655, AT2G01010, AT2G01020, AT2G01021, AT2G01023, AT2G01100, AT2G01710, AT2G03930, AT2G07687, AT2G08986, AT2G10450, AT2G15240, AT2G16586, AT2G22955, AT2G25310, AT2G33690, AT2G34740, AT2G40280, AT2G40925, AT2G44700, AT2G46810, AT2G48020, AT3G01660, AT3G02468, AT3G14780,
AT3G15055, AT3G17400, AT3G18779, AT3G25719, AT3G25720, AT3G28650, AT3G41979, AT3G44428, AT3G52760, AT3G52765, AT3G55760, AT3G57730, AT3G57740, AT3G58600, AT3G58610, AT3G58820, AT3G61340, AT3G61715, AT3G62280, AT3G62285, AT3G62422, AT4G02930, AT4G10140, AT4G12640, AT4G12650,
AT4G14920, AT4G21240, AT4G34960, AT4G35820, AT5G02890, AT5G05650, AT5G07572, AT5G10340, AT5G14050, AT5G16300, AT5G17370, AT5G17680, AT5G17960, AT5G25070, AT5G25080, AT5G27300, AT5G28740, AT5G37900, AT5G38890, AT5G39010, AT5G39020, AT5G43020, AT5G49540, AT5G51440, AT5G54970,
AT5G57391, AT5G57460, AT5G66270, ATZW10, AUG5, BZIP53, CAX4, CER2, CHR34, CRK27, CTEXP, DL1C, DRL1, EXPA16, EYE, FAB1B, FUM2, GATA11, GRP17, IAA34, JAX1, LOG7, LOS2, MAML-4, MAT3,
MIR773a, MIR774a, MIR833a, MIR859, MSRB7, MTO3, NF-YB12, NPX1, ORC1B, PDC2, PDF1.2c, PDF1.5, PR5, PRA1.B6, RAB18, RABA1g, RAD4, RLP12, RMI1, SBH1, SEP2, SKIP4, SP1L3, SPK1, STOP1,
STP4, TUA2, Tudor1, UBP6, UBQ1, VAP27-1, VPS25

Family: C2C2gata
Product: GATA transcription factor 14
GEO sample: GSM1925210
